Uterine Cervicitis
Homo sapiens, Harmonizome dataset DisGeNET Gene-Disease Associations

Link: https://www.disgenet.org/browser/0/1/0/C0007860
Set type: disease
Association: gene-disease associations curated from genetic association studies
Measurement: genetic association by data aggregation from genome-wide association and other genetic association studies

Genes (20):
- AMHR2 (anti-Mullerian hormone receptor type 2)
- AQP1 (aquaporin 1 (Colton blood group))
- AQP3 (aquaporin 3 (Gill blood group))
- AQP8 (aquaporin 8)
- CDKN2A (cyclin dependent kinase inhibitor 2A)
- EZR (ezrin)
- HIPK1 (homeodomain interacting protein kinase 1)
- HLA-DQB1 (major histocompatibility complex, class II, DQ beta 1)
- LGALS3 (galectin 3)
- MAP3K3 (mitogen-activated protein kinase kinase kinase 3)
- MIB1 (MIB E3 ubiquitin protein ligase 1)
- MINDY4 (MINDY lysine 48 deubiquitinase 4)
- MKI67 (marker of proliferation Ki-67)
- MSLN (mesothelin)
- PDXP (pyridoxal phosphatase)
- PLG (plasminogen)
- SAV1 (salvador family WW domain containing protein 1)
- TLR4 (toll like receptor 4)
- TLR9 (toll like receptor 9)
- WDR20 (WD repeat domain 20)
